collagen fibril organization
Homo sapiens, miEAA, miRPathDB GO Biological process mature

microRNAs (9):
hsa-miR-141-3p hsa-miR-29b-3p hsa-miR-29b-1-5p hsa-miR-9-5p hsa-miR-29c-3p hsa-miR-21-5p hsa-miR-29a-3p hsa-miR-143-3p hsa-miR-145-5p
